inositol-1,4-bisphosphate 1-phosphatase activity
Xenopus tropicalis, Gene Ontology annotations

Catalysis of the reaction: 1D-myo-inositol 1,4-bisphosphate + H2O = 1D-myo-inositol 4-phosphate + phosphate.

Identifier: GO:0004441
Parent terms: is a inositol bisphosphate phosphatase activity
Aspect: molecular function
Evidence codes: IBA biological aspect of ancestor; IEA electronic annotation

Genes annotated directly (2):
- bpnt1 (3'(2'), 5'-bisphosphate nucleotidase 1): enables, IEA
- inpp1 (inositol polyphosphate-1-phosphatase): enables, IEA; IBA
